Organism: Homo sapiens
Source: miEAA, miRWalk GO mature

microRNAs (26):
hsa-let-7b-5p hsa-miR-106b-5p hsa-miR-125b-5p hsa-miR-128-3p hsa-miR-16-5p hsa-miR-17-5p hsa-miR-192-5p hsa-miR-205-5p hsa-miR-215-5p hsa-miR-222-3p hsa-miR-23b-3p hsa-miR-26a-5p hsa-miR-26b-5p hsa-miR-27b-3p hsa-miR-296-3p hsa-miR-30c-5p hsa-miR-324-5p hsa-miR-33a-5p hsa-miR-346 hsa-miR-361-5p hsa-miR-421 hsa-miR-503-5p hsa-miR-512-3p hsa-miR-7-5p hsa-miR-92a-3p
hsa-miR-92b-3p

microRNA set: GO2001237 negative regulation of extrinsic apoptotic signaling pathway
